Disease: ragopathy
Species: Xenopus tropicalis
Database: Alliance of Genome Resources disease annotations
Description: A syndrome that has material basis in mutations in heterodimeric Ras-related small GTP-binding proteins (Rag-GTPases), which bind mTORC1 in an amino acid-dependent manner and serve as crucial regulators of its kinase activity towards various substrates.
Identifier: DOID:0061140
Parent terms: is a syndrome
Evidence codes: IEA electronic annotation

Associated genes (1):
- rraga (Ras-related GTP binding A): implicated via orthology, IEA based on raga-1 (Cel)
